Organism: Homo sapiens
Source: ChEA3 tissue library, lung
Content: genes co-expressed with the factor in samples of this tissue

Co-expressed genes (300):
ZBTB4, WDTC1, PBX2, CBX7, UBL3, GAB2, CALCOCO1, ARAP1, SKI, SLC44A2, PHF2, MGAT3, CTDSP2, ARRB1, TOM1L2, EFCC1, ARAP3, PPP2R5A, PRX, ZBTB22, EPAS1, ACE, LTBP4, DNAJB2, ATXN1L,
KL, CYBRD1, SNX1, ILRUN, N4BP1, GNAQ, KLF13, HDAC7, CDH5, IQSEC1, AOC3, HSPA12B, CLIC5, SCN4B, LMTK1, LMO2, MINK1, C1orf115, CTSO, CGNL1, RAPGEF1, TNS1, SELENOP, CYYR1, ITM2B,
TIMP3, CD93, CCNY, EXOC3L1, MLLT6, NPNT, SYNPO, ERG, AQP1, RAB11FIP1, FBRS, GRK5, DAB2IP, FAM8A1, EDNRB, APLP2, CACNA2D2, ADD1, TBX4, RXRA, MTARC2, GIMAP8, CTDSP1, CBFA2T3, CLEC14A,
CAMKK2, JOSD1, SUSD6, NRROS, TP53INP2, RASSF3, MAOB, GPD1L, SFTPA2, RAB5B, TLE5, MYH14, TPPP, MMRN2, GRAMD2A, MKNK2, TGFBR2, SLC39A8, BCL2L2, SAP30L, C1orf198, ZER1, RASSF2, PTPN21, CASKIN2,
ROBO4, FGD5, BCL6, VEGFD, ACVRL1, SEMA3G, CCDC85A, BTG2, ADH1B, STAT6, ANKS1A, TMEM63B, PRELP, TLE2, WWC3, MAN2A2, RASIP1, P2RY14, CLDN18, DTX4, OTUD1, SPARCL1, ANOS1, VASH1, CD34,
MEF2A, TBC1D9, FBXW4, TSPAN12, AQP4, GPRC5A, TNFSF12, WWP2, CSF2RB, NEK7, ARHGAP31, MARF1, SPOCK2, GPIHBP1, SFTPA1, RAMP2, PTPRB, PLXND1, QKI, TRIM8, CA4, RNF38, KCNS3, TNS2, LEPR,
NBEAL2, DGCR2, WWC2, RAP1A, TNXB, NEBL, ARHGEF15, TEK, SLC1A1, STX3, PDZD2, PNPLA6, CIRBP, UBA7, ABI3BP, ENTREP1, CLEC3B, ARHGEF2, SH3BP5, RIPOR1, ADARB1, HLX, PIK3C2B, GABARAPL1, C1QTNF7,
NOTCH1, HEG1, RTKN2, DYSF, BCL6B, ALAD, ZMYND15, BCAM, TMEM164, SEMA3B, KLF9, KAT2B, MARCHF8, TMEM125, ADAMTSL4, MBD6, CHRDL1, EIF4EBP2, CDKN1B, MYO1C, PCDH12, NXPH3, NPR1, EMP2, ARL8A,
DYNLL2, ARHGEF37, FIBIN, PHF10, VIPR1, NDST1, NFIX, ECM2, TSPAN13, IL6R, BAHD1, SORT1, GATA2, RXRB, SH3D19, FHL1, USP12, CABLES1, SFTPC, WBP1L, GRIA1, SEC14L1, KANK2, KDM6B, KDR,
KHNYN, CDKN2B, ARGLU1, FBXL3, RP11-949J7.8, ABTB1, THRA, SPRING1, TAB2, RGL2, TMT1A, MAN1A1, FHDC1, FMO2, VPS39, DENND3, SLC40A1, CTSZ, INPP5A, LAMB2, KLF4, LAMP3, HLF, A2M, SLCO2A1,
ABCA8, STAT5B, C1orf21, AMIGO1, KCTD12, RGL1, SLC34A2, RAI2, SUSD2, LIMCH1, STK40, RYBP, ACSS1, ADGRF5, LGI3, PPP2CB, ZMYND11, SHANK3, ARRB2, SLC66A2, EFCAB14, GATA6, NUMA1, CTDSPL, YPEL2,
WAS, KIF1C, SF3A1, SLC15A2, FZD4, ETS2, RASL12, HLA-E, FHL5, AGER, STXBP6, MEGF6, PAPSS2, SMARCA2, TMEM74B, LYVE1, ADCY4, ABLIM1, CSRNP1, LMO7, NDFIP1, DHCR24, SMAD7, SLC6A4, NOP53

Transcription factor: FOXO4 (forkhead box O4)
